DNAJA2 (Homo sapiens): relations recorded in curated interaction databases

DNAJA2 interacts with AAR2 (BioGRID) [PMID 28515276]; ABCF2 (BioGRID) [PMID 26344197]; ABHD18 (BioGRID) [PMID 33961781]; ACBD5 (BioGRID) [PMID 34079125]; ACSF3 (BioGRID) [PMID 33961781]; ACTR2 (BioGRID) [PMID 34079125]; ACTR3 (BioGRID) [PMID 34079125]; ADSS2 (BioGRID) [PMID 27684187]; AGBL5 (BioGRID) [PMID 33961781]; AGO1 (IntAct) [PMID 17932509]; AGO4 (IntAct/BioGRID) [PMID 19167051]; AGPS (BioGRID) [PMID 34079125]; AGR2 (BioGRID) [PMID 30575818]; AHCY (IntAct) [PMID 28877994]; AHR (BioGRID) [PMID 33961781]; AICDA (IntAct) [PMID 22085931]; AIFM1 (BioGRID) [PMID 34079125]; AKAP1 (BioGRID) [PMID 32877691, 34079125]; ALDH3A2 (BioGRID) [PMID 33957083]; ALDH3B1 (BioGRID) [PMID 33961781]; ALK (IntAct/BioGRID) [PMID 35384245]; ANAPC2 (BioGRID) [PMID 34079125]; ANG (IntAct) [PMID 28777577]; ANKRD55 (BioGRID) [PMID 31620119]; ANLN (BioGRID) [PMID 31586073].
DNAJA2 interacts with APEH (BioGRID) [PMID 33957083]; ARAF (IntAct/BioGRID) [PMID 25852190, 29777862]; ARF6 (BioGRID) [PMID 34079125]; ARHGAP35 (BioGRID) [PMID 33961781]; ARNT (BioGRID) [PMID 27684187]; ASCC1 (BioGRID) [PMID 33957083]; ASCC2 (BioGRID) [PMID 33957083, 33961781]; ASCC3 (BioGRID) [PMID 33957083, 33961781]; ASH2L (BioGRID) [PMID 34079125]; ASNS (BioGRID) [PMID 33957083]; ASXL1 (BioGRID) [PMID 32683582, 36180891]; ASXL2 (BioGRID) [PMID 36180891]; ASXL3 (BioGRID) [PMID 36180891]; ATG16L1 (BioGRID) [PMID 30196744]; ATXN3 (BioGRID) [PMID 30455355]; AURKB (BioGRID) [PMID 31586073]; AXL (IntAct/BioGRID) [PMID 31980649]; BACH1 (BioGRID) [PMID 33957083]; BAG2 (BioGRID) [PMID 33957083]; BAG3 (BioGRID) [PMID 35066290]; BAG5 (BioGRID) [PMID 32850835, 33957083]; BAP1 (BioGRID) [PMID 34591877, 35446349]; BBS7 (BioGRID) [PMID 33957083]; BCAS3 (BioGRID) [PMID 33961781]; BCAS4 (BioGRID) [PMID 33961781].
DNAJA2 interacts with BIRC3 (BioGRID) [PMID 30948266]; BLVRA (BioGRID) [PMID 35271311]; BORCS6 (BioGRID) [PMID 34079125]; BRCA1 (BioGRID) [PMID 26831064]; BRD2 (BioGRID) [PMID 35271311]; BRD4 (BioGRID) [PMID 32416067]; BRD7 (BioGRID) [PMID 30940648]; BRD9 (BioGRID) [PMID 31753913]; BTF3 (BioGRID) [PMID 33644029]; C11orf52 (BioGRID) [PMID 34079125]; C2CD5 (BioGRID) [PMID 33957083]; C5orf34 (BioGRID) [PMID 33961781]; CAD (BioGRID) [PMID 26344197]; CALCOCO2 (BioGRID) [PMID 33545068]; CAPZB (BioGRID) [PMID 35271311]; CCDC6 (BioGRID) [PMID 35384245]; CCND1 (BioGRID) [PMID 21654808]; CCNF (BioGRID) [PMID 33729478, 36114006]; CCT4 (BioGRID) [PMID 26344197]; CD247 (IntAct) [PMID 24502978]; CDC20 (BioGRID) [PMID 33961781]; CDC34 (BioGRID) [PMID 29564676]; CDC37 (BioGRID) [PMID 16611982]; CDC40 (BioGRID) [PMID 33961781]; CDC42EP1 (BioGRID) [PMID 33961781].
DNAJA2 interacts with CDC45 (BioGRID) [PMID 33961781]; CEP55 (BioGRID) [PMID 33957083]; CFTR (IntAct/BioGRID) [PMID 17110338, 26618866, 31324722, 36012204]; CHCHD3 (BioGRID) [PMID 33957083]; CHMP4B (BioGRID) [PMID 31586073]; CIC (BioGRID) [PMID 29844126]; CLIP1 (BioGRID) [PMID 34079125]; CLTA (BioGRID) [PMID 33957083]; CLUAP1 (BioGRID) [PMID 29615496]; CNR2 (IntAct/BioGRID) [PMID 31616248]; COPB1 (BioGRID) [PMID 35831314]; COPE (BioGRID) [PMID 27684187]; COPS5 (IntAct/BioGRID) [PMID 21145461]; CRYZ (BioGRID) [PMID 32877691]; CTBP1 (IntAct) [PMID 31041561]; CTC1 (BioGRID) [PMID 33961781]; CTSH (BioGRID) [PMID 33961781]; CTSL (BioGRID) [PMID 34709727]; CTTN (IntAct) [PMID 28877994]; CUL3 (IntAct/BioGRID) [PMID 21145461, 35563538]; CWF19L1 (BioGRID) [PMID 33961781]; CXADR (BioGRID) [PMID 34079125]; CYLD (BioGRID) [PMID 27591049]; DCAF10 (BioGRID) [PMID 33961781]; DCAF13 (BioGRID) [PMID 33961781].
DNAJA2 interacts with DCAF4 (BioGRID) [PMID 33961781]; DCTN1 (BioGRID) [PMID 26344197]; DCTN2 (BioGRID) [PMID 34079125]; DDB2 (BioGRID) [PMID 33961781]; DDRGK1 (BioGRID) [PMID 32807901]; DDX11 (BioGRID) [PMID 33961781]; DDX39B (BioGRID) [PMID 27684187]; DENND11 (BioGRID) [PMID 33961781]; DENND6A (BioGRID) [PMID 33961781, 34079125]; DERL1 (BioGRID) [PMID 34079125]; DHX34 (BioGRID) [PMID 33961781]; DHX35 (BioGRID) [PMID 33961781]; DIP2A (BioGRID) [PMID 33961781]; DLD (IntAct/BioGRID) [PMID 29128334]; DNA2 (BioGRID) [PMID 33961781]; DNAJA1 (BioGRID) [PMID 33957083, 33961781, 35271311, 35831314]; DNAJA4 (IntAct/BioGRID) [PMID 25036637, 33957083, 33961781]; DNAJB1 (BioGRID) [PMID 28504929, 33957083]; DNAJC11 (BioGRID) [PMID 33957083]; DNAJC24 (BioGRID) [PMID 35271311]; DNAJC3 (BioGRID) [PMID 33957083]; DNAJC5 (BioGRID) [PMID 35271311]; DNAJC7 (BioGRID) [PMID 33957083, 35271311]; DPP9 (BioGRID) [PMID 33957083]; DSCAM (IntAct) [PMID 35914814].
DNAJA2 interacts with DTL (BioGRID) [PMID 33961781]; DTWD2 (BioGRID) [PMID 33961781]; DUSP16 (IntAct/BioGRID) [PMID 28330616]; DYNC1I2 (BioGRID) [PMID 28718761, 34079125]; DYNC2I1 (BioGRID) [PMID 33961781]; DYNLT1 (IntAct/BioGRID) [PMID 32296183]; ECT2 (BioGRID) [PMID 31586073]; EDRF1 (BioGRID) [PMID 33957083]; EEF1AKMT3 (BioGRID) [PMID 23349634]; EFTUD2 (BioGRID) [PMID 28515276]; EGFR (IntAct/BioGRID) [PMID 15657067, 23956138, 24189400, 24797263]; EGLN3 (BioGRID) [PMID 26972000]; EHD1 (BioGRID) [PMID 33961781]; EHD4 (IntAct/BioGRID) [PMID 30833792]; EIF2A (BioGRID) [PMID 33957083, 33961781]; EIF2AK4 (BioGRID) [PMID 33961781]; ELAVL1 (BioGRID) [PMID 19322201]; ELK1 (IntAct/BioGRID) [PMID 31980649]; ELP2 (BioGRID) [PMID 33961781]; ELP3 (BioGRID) [PMID 33961781]; EMC1 (BioGRID) [PMID 27342126]; EML3 (BioGRID) [PMID 33961781]; EML4 (BioGRID) [PMID 35831314]; EML5 (BioGRID) [PMID 33961781]; ENDOG (BioGRID) [PMID 33957083, 33961781].
DNAJA2 interacts with ENTR1 (BioGRID) [PMID 29395067]; EPAS1 (BioGRID) [PMID 23275444]; ERBB2 (IntAct/BioGRID) [PMID 24189400, 35384245]; ERCC3 (BioGRID) [PMID 33961781]; ERCC8 (BioGRID) [PMID 29531219]; ERG (BioGRID) [PMID 19940115]; ERGIC1 (BioGRID) [PMID 34079125]; ESPL1 (BioGRID) [PMID 33957083]; ESR1 (BioGRID) [PMID 27483141, 33731348]; ESRRB (BioGRID) [PMID 24189400]; ETFA (BioGRID) [PMID 33957083]; EXOC4 (BioGRID) [PMID 33957083]; EZH2 (BioGRID) [PMID 36517590]; FAM120B (BioGRID) [PMID 33961781]; FAM135A (BioGRID) [PMID 33957083]; FAM210A (BioGRID) [PMID 26472760]; FAM98A (BioGRID) [PMID 33957083]; FANCB (BioGRID) [PMID 33961781]; FBXO6 (BioGRID) [PMID 22268729]; FBXO7 (BioGRID) [PMID 27503909]; FBXW5 (BioGRID) [PMID 33961781]; FBXW7 (BioGRID) [PMID 33658012]; FBXW9 (BioGRID) [PMID 33961781]; FDFT1 (BioGRID) [PMID 33957083]; FGF11 (BioGRID) [PMID 28027390].
DNAJA2 interacts with FGFR1 (IntAct/BioGRID) [PMID 35384245]; FGFR4 (IntAct/BioGRID) [PMID 35384245]; FKBP8 (BioGRID) [PMID 33957083]; FLII (BioGRID) [PMID 35831314]; FLOT1 (BioGRID) [PMID 34079125]; FMR1 (IntAct) [PMID 31413325]; FNBP1 (BioGRID) [PMID 35831314]; FZR1 (BioGRID) [PMID 33306668]; GABRA1 (BioGRID) [PMID 36030824]; GAK (BioGRID) [PMID 33961781]; GARRE1 (BioGRID) [PMID 29395067]; GATA4 (BioGRID) [PMID 35182466]; GDI1 (BioGRID) [PMID 35271311]; GEMIN5 (BioGRID) [PMID 33961781]; GEMIN8 (BioGRID) [PMID 33957083]; GJA1 (BioGRID) [PMID 34079125]; GLE1 (BioGRID) [PMID 29395067]; GNS (BioGRID) [PMID 35831314]; GRB2 (IntAct) [PMID 12577067]; GREB1 (BioGRID) [PMID 33961781]; GRWD1 (BioGRID) [PMID 29991511]; GTF3C2 (BioGRID) [PMID 33961781]; H2AC4 (BioGRID) [PMID 27248496]; H2AC8 (BioGRID) [PMID 27248496]; H2BC3 (BioGRID) [PMID 27248496].
DNAJA2 interacts with H4C1 (IntAct/BioGRID) [PMID 19862764, 27248496, 30804502]; H4C11 (IntAct/BioGRID) [PMID 19862764, 27248496, 30804502]; H4C12 (IntAct/BioGRID) [PMID 19862764, 27248496, 30804502]; H4C13 (IntAct/BioGRID) [PMID 19862764, 27248496, 30804502]; H4C14 (IntAct/BioGRID) [PMID 19862764, 27248496, 30804502]; H4C15 (IntAct/BioGRID) [PMID 19862764, 27248496, 30804502]; H4C16 (IntAct/BioGRID) [PMID 19862764, 27248496, 30804502]; H4C2 (IntAct/BioGRID) [PMID 19862764, 27248496, 30804502]; H4C3 (IntAct/BioGRID) [PMID 19862764, 27248496, 30804502]; H4C4 (IntAct/BioGRID) [PMID 19862764, 27248496, 30804502]; H4C5 (IntAct/BioGRID) [PMID 19862764, 27248496, 30804502]; H4C6 (IntAct/BioGRID) [PMID 19862764, 27248496, 30804502]; H4C8 (IntAct/BioGRID) [PMID 19862764, 27248496, 30804502]; H4C9 (IntAct/BioGRID) [PMID 19862764, 27248496, 30804502]; HAX1 (BioGRID) [PMID 32877691]; HBS1L (BioGRID) [PMID 33961781]; HDAC1 (IntAct/BioGRID) [PMID 31980649, 35831314]; HDAC11 (IntAct/BioGRID) [PMID 23752268]; HDAC6 (BioGRID) [PMID 35676659]; HECW2 (BioGRID) [PMID 24163370]; HIF1A (BioGRID) [PMID 27320910]; HIF1AN (BioGRID) [PMID 26972000]; HIRA (BioGRID) [PMID 17242198, 33961781]; HJURP (BioGRID) [PMID 33961781]; HMGB1 (BioGRID) [PMID 35831314].
DNAJA2 interacts with HNF4A (BIND) [PMID 14988562]; HPS5 (BioGRID) [PMID 33961781]; HPSE (IntAct/BioGRID) [PMID 30833792]; HSCB (IntAct/BioGRID) [PMID 24606901, 28380382]; HSD3B7 (BioGRID) [PMID 34079125]; HSP90AA1 (IntAct/BioGRID) [PMID 21360678, 26344197]; HSP90AB1 (BioGRID) [PMID 26344197]; HSPA12B (BioGRID) [PMID 33957083]; HSPA1A (BioGRID/HPRD) [PMID 10651811, 21231916, 32687490, 33957083]; HSPA1B (BioGRID/HPRD) [PMID 10651811, 21231916, 32687490, 33957083]; HSPA1L (BioGRID) [PMID 33957083]; HSPA2 (BioGRID) [PMID 33957083]; HSPA4 (BioGRID) [PMID 26344197]; HSPA4L (BioGRID) [PMID 26344197]; HSPA5 (BioGRID) [PMID 26344197, 35831314]; HSPA6 (BioGRID) [PMID 21231916]; HSPA7 (BioGRID) [PMID 21231916, 32687490, 33957083]; HSPA8 (BioGRID) [PMID 25036637, 25864199, 26344197, 27684187, 35831314]; HSPA9 (BioGRID) [PMID 26344197]; HSPH1 (BioGRID) [PMID 26344197]; HTT (IntAct/BioGRID) [PMID 25959826]; HUWE1 (IntAct/BioGRID) [PMID 26496610]; IARS2 (BioGRID) [PMID 33957083]; IFIT2 (IntAct/BioGRID) [PMID 21642987]; IFT122 (BioGRID) [PMID 33961781].
DNAJA2 interacts with IFT172 (BioGRID) [PMID 33961781]; IGF1R (IntAct/BioGRID) [PMID 35384245]; ILK (IntAct/BioGRID) [PMID 25852190]; INS (BioGRID) [PMID 32457219]; INSR (IntAct/BioGRID) [PMID 35384245]; IRAK1 (IntAct/BioGRID) [PMID 25852190, 32707033]; IRS4 (IntAct/BioGRID) [PMID 25036637]; ITFG1 (BioGRID) [PMID 25437307]; ITSN1 (IntAct) [PMID 35914814]; KAT6A (BioGRID) [PMID 36180891]; KATNIP (IntAct) [PMID 26714646]; KBTBD6 (BioGRID) [PMID 33961781]; KCNK3 (IntAct) [PMID 36012204]; KCTD3 (BioGRID) [PMID 33961781]; KDM6B (BioGRID) [PMID 30224337]; KIF14 (BioGRID) [PMID 31586073]; KIF20A (BioGRID) [PMID 31586073]; KIF23 (BioGRID) [PMID 31586073]; KLF16 (IntAct/BioGRID) [PMID 35140242]; KLHL11 (BioGRID) [PMID 33961781]; KLHL26 (BioGRID) [PMID 33961781]; KLHL8 (BioGRID) [PMID 33961781]; KRT19 (BioGRID) [PMID 34079125]; KSR1 (BioGRID) [PMID 33961781]; L1TD1 (IntAct) [PMID 25702638].
DNAJA2 interacts with L3MBTL2 (BioGRID) [PMID 33957083]; LAMTOR1 (BioGRID) [PMID 34079125]; LAPTM5 (BioGRID) [PMID 35842443]; LCK (BioGRID) [PMID 34079125]; LCMT2 (BioGRID) [PMID 33961781]; LIMK2 (IntAct/BioGRID) [PMID 25852190]; LLGL1 (IntAct/BioGRID) [PMID 24366813, 33957083, 33961781]; LLGL2 (BioGRID) [PMID 24366813, 33961781]; LMBR1L (BioGRID) [PMID 31073040]; LRPPRC (BioGRID) [PMID 35831314]; LRRK2 (IntAct) [PMID 31046837]; LRWD1 (BioGRID) [PMID 33961781]; LSM1 (BioGRID) [PMID 29395067]; LTV1 (BioGRID) [PMID 33957083]; LUC7L2 (BioGRID) [PMID 35831314]; LZTS2 (BioGRID) [PMID 29395067]; MAGED1 (BioGRID) [PMID 33957083]; MAP1B (BioGRID) [PMID 35777956]; MAP1LC3B (IntAct) [PMID 20562859]; MAP2K1 (IntAct/BioGRID) [PMID 31980649]; MAP2K2 (IntAct/BioGRID) [PMID 31980649]; MAP2K3 (IntAct/BioGRID) [PMID 31980649]; MAP2K5 (IntAct/BioGRID) [PMID 31980649]; MAP4K4 (BioGRID) [PMID 33961781]; MAPK6 (IntAct/BioGRID) [PMID 26972000].
DNAJA2 interacts with MAPT (IntAct) [PMID 26269332, 35063084]; MAX (BIND) [PMID 12808131]; MBD6 (BioGRID) [PMID 36180891]; MCM2 (BioGRID) [PMID 25963833]; MEPCE (BioGRID) [PMID 29845934]; METTL14 (IntAct/BioGRID) [PMID 29507755]; METTL23 (BioGRID) [PMID 23349634]; METTL3 (IntAct/BioGRID) [PMID 29507755]; MKI67 (IntAct/BioGRID) [PMID 26949251]; MKS1 (IntAct/BioGRID) [PMID 26638075, 33961781]; MLLT11 (BioGRID) [PMID 33957083]; MOB3C (BioGRID) [PMID 37536630]; MSTO1 (BioGRID) [PMID 33961781]; MTA1 (BioGRID) [PMID 35831314]; MTCH1 (BioGRID) [PMID 32877691]; MTCH2 (BioGRID) [PMID 32877691]; MTMR11 (IntAct/BioGRID) [PMID 27880917]; MTMR8 (BioGRID) [PMID 33961781]; MTNAP1 (BioGRID) [PMID 33961781]; MTO1 (BioGRID) [PMID 33961781]; MTX2 (BioGRID) [PMID 32877691]; MYC (BIND/IntAct/BioGRID) [PMID 12808131, 17314511, 29467282, 36424410]; MYH10 (BioGRID) [PMID 35831314]; MYH9 (BioGRID) [PMID 35831314]; MYLK2 (IntAct/BioGRID) [PMID 31980649].
DNAJA2 interacts with N4BP2 (BioGRID) [PMID 33957083]; N4BP2L2 (BioGRID) [PMID 33961781]; NAPA (IntAct) [PMID 28877994]; NAPG (IntAct) [PMID 28877994]; NARS2 (BioGRID) [PMID 33961781]; NBEAL2 (IntAct) [PMID 29187380]; NEDD1 (BioGRID) [PMID 33961781]; NEDD8 (BioGRID) [PMID 34642328]; NEFM (IntAct/BioGRID) [PMID 26496610]; NEK4 (IntAct/BioGRID) [PMID 25798074, 33961781]; NEK9 (BioGRID) [PMID 33961781]; NF2 (IntAct/BioGRID) [PMID 24366813]; NLRP3 (IntAct/BioGRID) [PMID 26496610]; NOCT (BioGRID) [PMID 33961781]; NOL9 (BioGRID) [PMID 33961781]; NOS2 (BioGRID) [PMID 23438482]; NOTCH2 (BioGRID) [PMID 33957083]; NPM1 (BioGRID) [PMID 23402259]; NPRL2 (BioGRID) [PMID 27684187]; NR3C1 (BioGRID) [PMID 33957083]; NTRK1 (IntAct/BioGRID) [PMID 25921289, 35384245]; NTRK3 (IntAct/BioGRID) [PMID 35384245]; NUDC (IntAct/BioGRID) [PMID 25036637, 33957083, 33961781]; NUDT19 (BioGRID) [PMID 33957083]; NUP43 (BioGRID) [PMID 26912792].
DNAJA2 interacts with NUPR1 (BioGRID) [PMID 32780723]; OBSL1 (BioGRID) [PMID 33957083]; OCRL (BioGRID) [PMID 33961781]; OGT (BioGRID) [PMID 32994395]; OTULIN (BioGRID) [PMID 37589075]; P2RY6 (IntAct/BioGRID) [PMID 30833792]; PAK1 (IntAct/BioGRID) [PMID 31980649]; PAN2 (BioGRID) [PMID 23398456]; PANX1 (BioGRID) [PMID 34079125]; PARP1 (BioGRID) [PMID 35013556]; PATL1 (BioGRID) [PMID 29395067]; PBRM1 (BioGRID) [PMID 35831314]; PCM1 (BioGRID) [PMID 35384245]; PCSK9 (BioGRID) [PMID 23085658]; PDHA1 (IntAct/BioGRID) [PMID 29128334]; PGD (BioGRID) [PMID 33957083]; PHB1 (BioGRID) [PMID 27025967]; PHGDH (IntAct) [PMID 28877994]; PI4K2B (BioGRID) [PMID 33961781]; PIGS (IntAct/BioGRID) [PMID 26496610]; PIK3C2A (BioGRID) [PMID 33957083]; PIP5K1A (BioGRID) [PMID 33961781]; PISD (BioGRID) [PMID 33961781]; PJA2 (BioGRID) [PMID 33957083]; PLD2 (BioGRID) [PMID 33961781, 35007762].
DNAJA2 interacts with PLEKHA4 (BioGRID) [PMID 31091453]; PLEKHA7 (IntAct) [PMID 28877994]; PM20D2 (BioGRID) [PMID 33957083]; POC1A (IntAct/BioGRID) [PMID 26638075]; POLD1 (BioGRID) [PMID 27684187]; POLG (BioGRID) [PMID 33961781]; POLR2C (BioGRID) [PMID 34079125]; POP1 (BioGRID) [PMID 35831314]; POP4 (BioGRID) [PMID 33961781]; POU5F1 (BioGRID) [PMID 26687479]; PPP1R12A (BioGRID) [PMID 35831314]; PPP1R15A (IntAct) [PMID 29109149]; PRKACG (IntAct/BioGRID) [PMID 32707033]; PRKCI (IntAct/BioGRID) [PMID 31980649]; PRKCZ (IntAct/BioGRID) [PMID 31980649]; PRKD2 (BioGRID) [PMID 33961781]; PRKDC (BioGRID) [PMID 35831314]; PRKN (BioGRID) [PMID 32929329, 35256949, 35509820, 35987950]; PRMT1 (BioGRID) [PMID 34728620, 35831314]; PRMT5 (BioGRID) [PMID 35831314]; PRNP (IntAct/BioGRID) [PMID 29791485, 36543142]; PRPF8 (BioGRID) [PMID 28515276]; PRPH (BioGRID) [PMID 34079125]; PRR14L (BioGRID) [PMID 33961781]; PSEN1 (IntAct/BioGRID) [PMID 25959826].
DNAJA2 interacts with PSMA1 (BioGRID) [PMID 35831314]; PSMA5 (BioGRID) [PMID 34831298]; PSMA6 (BioGRID) [PMID 26344197]; PSMC4 (BioGRID) [PMID 26344197]; PSMD11 (BioGRID) [PMID 26344197]; PTBP3 (IntAct) [PMID 22575643]; PTEN (BioGRID) [PMID 31685992]; PTK6 (IntAct/BioGRID) [PMID 31980649]; PTPN18 (IntAct/BioGRID) [PMID 27880917]; PUSL1 (BioGRID) [PMID 33961781]; QSOX1 (BioGRID) [PMID 33961781]; RAC1 (BioGRID) [PMID 31871319]; RADX (BioGRID) [PMID 33961781]; RAF1 (IntAct/BioGRID) [PMID 31980649]; RARA (BioGRID) [PMID 23402259]; RB1 (BioGRID) [PMID 17242198]; RBBP4 (BioGRID) [PMID 35831314]; RBBP7 (BioGRID) [PMID 35831314]; RBX1 (BioGRID) [PMID 30349055]; RC3H1 (BioGRID) [PMID 30209976]; RC3H2 (BioGRID) [PMID 30209976]; RCHY1 (BioGRID) [PMID 34091597]; RECQL4 (BioGRID) [PMID 29229926]; RET (IntAct/BioGRID) [PMID 35384245]; REXO5 (BioGRID) [PMID 33961781].
DNAJA2 interacts with RFWD3 (BioGRID) [PMID 33961781]; RHOBTB3 (BioGRID) [PMID 33961781]; RHOT2 (BioGRID) [PMID 32877691]; RIN3 (IntAct/BioGRID) [PMID 32552912]; RIPK4 (IntAct/BioGRID) [PMID 26972000]; RNASEH2A (BioGRID) [PMID 35271311]; RNF113A (BioGRID) [PMID 35819319]; RNF2 (BioGRID) [PMID 24457600]; RNF31 (BioGRID) [PMID 27545878]; RO60 (BioGRID) [PMID 35831314]; RPL23 (BioGRID) [PMID 33961781]; RPN1 (IntAct) [PMID 28877994]; RPRD1B (IntAct) [PMID 28877994]; RPS19 (BioGRID) [PMID 35831314]; RPS3A (BioGRID) [PMID 35831314]; RPS6KB2 (BioGRID) [PMID 25324306]; RPSA (IntAct) [PMID 28877994]; RRBP1 (IntAct) [PMID 28877994]; RSPRY1 (IntAct) [PMID 28877994]; RUFY1 (BioGRID) [PMID 36282215]; RUVBL1 (BioGRID) [PMID 35831314]; SACS (BioGRID) [PMID 33957083]; SAFB (IntAct/BioGRID) [PMID 28877994, 35831314]; SAMD4B (BioGRID) [PMID 29395067]; SAMM50 (BioGRID) [PMID 32877691].
DNAJA2 interacts with SAP25 (BioGRID) [PMID 16449650]; SDC4 (IntAct) [PMID 28877994]; SEC13 (IntAct) [PMID 28877994]; SEC23A (IntAct) [PMID 28877994]; SEC23B (IntAct) [PMID 28877994]; SEC24C (IntAct) [PMID 28877994]; SEH1L (IntAct) [PMID 28877994]; SEMA7A (IntAct) [PMID 28877994]; SENP5 (BioGRID) [PMID 33961781]; SEPHS1 (IntAct) [PMID 28877994]; SEPTIN10 (BioGRID) [PMID 34079125]; SEPTIN2 (IntAct) [PMID 28877994]; SEPTIN7 (IntAct) [PMID 28877994]; SEPTIN9 (BioGRID) [PMID 34079125]; SERPINH1 (IntAct) [PMID 28877994]; SET (IntAct) [PMID 28877994]; SETD1A (IntAct) [PMID 28877994]; SF1 (IntAct) [PMID 28877994]; SFPQ (IntAct) [PMID 28877994]; SFXN1 (IntAct/BioGRID) [PMID 29568061, 34079125]; SFXN3 (BioGRID) [PMID 33961781]; SGF29 (IntAct) [PMID 28877994]; SGTA (IntAct) [PMID 28877994]; SH3GL1 (IntAct) [PMID 28877994]; SH3KBP1 (IntAct) [PMID 28877994].
DNAJA2 interacts with SHC1 (IntAct/BioGRID) [PMID 19380743]; SHKBP1 (IntAct/BioGRID) [PMID 28877994, 33961781]; SHMT1 (BioGRID) [PMID 33957083]; SIPA1L3 (IntAct) [PMID 28877994]; SLBP (IntAct) [PMID 28877994]; SLC16A11 (IntAct) [PMID 28666119]; SLC25A1 (BioGRID) [PMID 27684187]; SLC25A12 (BioGRID) [PMID 33961781]; SLC25A16 (BioGRID) [PMID 33961781]; SLC25A30 (BioGRID) [PMID 33961781]; SLC25A51 (BioGRID) [PMID 32877691]; SMAD2 (IntAct/BioGRID) [PMID 18729074]; SMAD3 (IntAct/BioGRID) [PMID 18729074]; SMARCA5 (BioGRID) [PMID 35831314]; SMARCAD1 (BioGRID) [PMID 21549307]; SMARCAL1 (BioGRID) [PMID 33961781]; SMARCC1 (BioGRID) [PMID 35831314]; SMC3 (BioGRID) [PMID 26344197]; SMG6 (BioGRID) [PMID 29395067]; SMN1 (IntAct) [PMID 28877994]; SMN2 (IntAct) [PMID 28877994]; SMTN (IntAct) [PMID 28877994]; SNRNP70 (IntAct/BioGRID) [PMID 28877994, 29802200]; SNW1 (IntAct) [PMID 28877994]; SNX9 (IntAct) [PMID 28877994].
DNAJA2 interacts with SORBS1 (IntAct) [PMID 28877994]; SORBS2 (IntAct) [PMID 28877994]; SOX2 (IntAct/BioGRID) [PMID 21532573, 23667531, 34732716]; SPINT1 (IntAct) [PMID 28877994]; SPRTN (BioGRID) [PMID 23042605, 33567341]; SPTAN1 (IntAct) [PMID 28877994]; SPTBN1 (IntAct) [PMID 28877994]; SQOR (BioGRID) [PMID 33961781]; SQSTM1 (IntAct/BioGRID) [PMID 28877994, 33545068, 34079125]; SRC (IntAct) [PMID 28877994]; SRRM2 (IntAct) [PMID 28877994]; SRRT (IntAct) [PMID 28877994]; SSR1 (IntAct) [PMID 28877994]; STAU1 (BioGRID) [PMID 36232890]; STIP1 (BioGRID) [PMID 26344197, 33239621, 33957083]; STOML2 (IntAct) [PMID 28877994]; STON2 (IntAct) [PMID 28877994]; STRN3 (IntAct/BioGRID) [PMID 24366813]; STUB1 (BioGRID) [PMID 33957083]; SURF1 (BioGRID) [PMID 32877691]; TAF1B (BioGRID) [PMID 33961781]; TAF1C (BioGRID) [PMID 33961781]; TANGO6 (BioGRID) [PMID 33961781]; TARS1 (BioGRID) [PMID 33957083]; TARS2 (BioGRID) [PMID 33957083].
DNAJA2 interacts with TBK1 (BioGRID) [PMID 29395067]; TBL3 (BioGRID) [PMID 33961781]; TBX5 (BioGRID) [PMID 35182466]; TCAF1 (BioGRID) [PMID 33961781]; TCP1 (BioGRID) [PMID 26344197]; TERF2 (BioGRID) [PMID 20811636]; TFDP1 (BioGRID) [PMID 33957083]; TGFB1 (BioGRID) [PMID 27684187]; THUMPD3 (BioGRID) [PMID 33961781]; TLE2 (BioGRID) [PMID 37689310]; TMLHE (BioGRID) [PMID 33961781]; TNIP2 (BioGRID) [PMID 27609421]; TNPO1 (BioGRID) [PMID 35831314]; TOE1 (IntAct) [PMID 16169070]; TOP3B (BioGRID) [PMID 29395067]; TP53 (IntAct/BioGRID) [PMID 23443559, 35140242]; TRAF7 (BioGRID) [PMID 33961781]; TRIM25 (BioGRID) [PMID 29117863]; TRIM28 (BioGRID) [PMID 29955894]; TRIM36 (BioGRID) [PMID 34079125]; TRIM56 (BioGRID) [PMID 29395067]; TRIM67 (BioGRID) [PMID 36215168]; TRIP4 (BioGRID) [PMID 33957083]; TRMT11 (BioGRID) [PMID 33961781]; TRMT2A (BioGRID) [PMID 33961781].
DNAJA2 interacts with TSR1 (BioGRID) [PMID 35831314]; TTF2 (BioGRID) [PMID 33961781]; TTLL5 (BioGRID) [PMID 33961781]; TUBA1A (IntAct/BioGRID) [PMID 27291054, 29568061]; TUBA1B (BioGRID) [PMID 35271311, 35831314]; TUBA1C (IntAct/BioGRID) [PMID 26496610]; TUBA4A (BioGRID) [PMID 33961781, 34079125]; TUBB (IntAct/BioGRID) [PMID 20360068]; TUBB1 (BioGRID) [PMID 33961781]; TUBB2A (BioGRID) [PMID 33961781]; TUBB3 (IntAct/BioGRID) [PMID 27291054, 33961781]; TUBB4B (IntAct/BioGRID) [PMID 20360068, 26344197]; TUBB6 (BioGRID) [PMID 33957083]; TUBB8 (BioGRID) [PMID 33961781]; TUBGCP3 (BioGRID) [PMID 33957083]; TXNIP (BioGRID) [PMID 29378950]; UBA6 (BioGRID) [PMID 33957083]; UBC (BioGRID) [PMID 16196087, 34642328]; UBE2L6 (BioGRID) [PMID 27684187]; UBE2O (BioGRID) [PMID 36273042]; UBQLN2 (BioGRID) [PMID 33277362]; UFL1 (BioGRID) [PMID 32807901]; UPF1 (BioGRID) [PMID 33957083]; URGCP (BioGRID) [PMID 33961781]; URI1 (BioGRID) [PMID 27780869].
DNAJA2 interacts with USP15 (BioGRID) [PMID 35831314]; VARS1 (BioGRID) [PMID 35831314]; VAV1 (IntAct/BioGRID) [PMID 31980649]; VCL (BioGRID) [PMID 34079125]; VCP (BioGRID) [PMID 35562734]; VHL (BioGRID) [PMID 21942715]; VIRMA (BioGRID) [PMID 29507755]; WDR19 (BioGRID) [PMID 33957083, 33961781]; WDR36 (BioGRID) [PMID 33961781]; WDR45 (BioGRID) [PMID 33961781]; WDR5 (BioGRID) [PMID 33022573]; WDR59 (BioGRID) [PMID 33961781]; WDR6 (BioGRID) [PMID 33957083, 33961781]; WDR62 (BioGRID) [PMID 33957083, 33961781]; WDR76 (BioGRID) [PMID 27248496, 31353912, 33961781]; WRAP53 (BioGRID) [PMID 33961781]; WRAP73 (BioGRID) [PMID 33961781]; WWC1 (HPRD) [PMID 12559952]; WWOX (BioGRID) [PMID 30619736]; WWP2 (BioGRID) [PMID 25071155]; XPO1 (BioGRID) [PMID 26344197]; XRCC3 (BioGRID) [PMID 33961781]; ZDHHC5 (IntAct) [PMID 31402609]; ZFP36 (BioGRID) [PMID 29395067]; ZNF131 (BioGRID) [PMID 26841866].
DNAJA2 interacts with ZNF460 (BioGRID) [PMID 33961781]; ZNF598 (BioGRID) [PMID 28685749]; ZNFX1 (BioGRID) [PMID 33961781]; ZNG1A (BioGRID) [PMID 33961781]; ZRANB1 (BioGRID) [PMID 35944360]; ZRANB3 (BioGRID) [PMID 33961781].
DNAJA2 is in a complex with HSPA1B (CORUM) [PMID 14752510].